FOXO6 (Homo sapiens): relations recorded in curated interaction databases

FOXO6 interacts with ACTL6A (IntAct/BioGRID) [PMID 25609649]; DMAP1 (IntAct/BioGRID) [PMID 25609649]; EPC1 (IntAct/BioGRID) [PMID 25609649]; FOXO1 (IntAct/BioGRID) [PMID 25609649]; FOXO3 (IntAct/BioGRID) [PMID 25609649]; FOXO4 (IntAct/BioGRID) [PMID 25609649]; FOXR2 (BioGRID) [PMID 25609649]; HNF4A (IntAct) [PMID 23714368]; KAT5 (IntAct/BioGRID) [PMID 25609649]; KLRC2 (BioGRID) [PMID 25609649]; MKRN2 (BioGRID) [PMID 32460013]; MYC (IntAct/BioGRID) [PMID 25609649]; YEATS4 (IntAct/BioGRID) [PMID 25609649]; YWHAB (IntAct/BioGRID) [PMID 28514442, 33961781]; YWHAG (IntAct/BioGRID) [PMID 28514442, 33961781]; YWHAH (IntAct/BioGRID) [PMID 28514442, 33961781]; YWHAQ (IntAct/BioGRID) [PMID 28514442, 33961781].